# TG(22:4(7Z,10Z,13Z,16Z)/18:3(6Z,9Z,12Z)/22:5(4Z,7Z,10Z,13Z,16Z))

Organism: Homo sapiens
Source: Harmonizome dataset HMDB Metabolites of Enzymes
Set type: metabolite
Association: protein-metabolite associations by manual literature curation
Measurement: association by literature curation

Genes (34):
- APOA1 (apolipoprotein A1)
- APOA4 (apolipoprotein A4)
- APOA5 (apolipoprotein A5)
- APOB (apolipoprotein B)
- APOC3 (apolipoprotein C3)
- APOE (apolipoprotein E)
- CD36 (CD36 molecule (CD36 blood group))
- CEL (carboxyl ester lipase)
- CES1 (carboxylesterase 1)
- CETP (cholesteryl ester transfer protein)
- CPT1A (carnitine palmitoyltransferase 1A)
- CPT1B (carnitine palmitoyltransferase 1B)
- CPT2 (carnitine palmitoyltransferase 2)
- DGAT1 (diacylglycerol O-acyltransferase 1)
- DGAT2 (diacylglycerol O-acyltransferase 2)
- LIPA (lipase A, lysosomal acid type)
- LIPC (lipase C, hepatic type)
- LIPE (lipase E, hormone sensitive type)
- LIPF (lipase F, gastric type)
- LIPG (lipase G, endothelial type)
- LPL (lipoprotein lipase)
- MGLL (monoglyceride lipase)
- MOGAT1 (monoacylglycerol O-acyltransferase 1)
- MOGAT2 (monoacylglycerol O-acyltransferase 2)
- MOGAT3 (monoacylglycerol O-acyltransferase 3)
- MTTP (microsomal triglyceride transfer protein)
- P4HB (prolyl 4-hydroxylase subunit beta)
- PLB1 (phospholipase B1)
- PNLIP (pancreatic lipase)
- PNLIPRP1 (pancreatic lipase related protein 1)
- PNLIPRP2 (pancreatic lipase related protein 2 (gene/pseudogene))
- PNPLA3 (patatin like domain 3, 1-acylglycerol-3-phosphate O-acyltransferase)
- PNPLA4 (patatin like domain 4, phospholipase and triacylglycerol lipase)
- SLC27A1 (solute carrier family 27 member 1)

Link: http://www.hmdb.ca/metabolites/HMDB54785
